Factor: SMAD3 (SMAD family member 3)
Organism: Homo sapiens
Source: GTRD 20.06 (part 2 of 8)
Method: at least one ChIP-seq meta-cluster of the factor in the promoter, -1000 to +100 bp from the transcription start site

Bound genes, continued:
SNTA1, GHR, ELMO2, TRAJ61, NOXO1, FMC1, ACTR3B, ECSIT, SAXO3, PBX2, LINC01402, TSC22D1-AS1, H4C4, KIAA1191, TMCC3, ENSG00000258179, ZNF81, SYNJ1, ENSG00000269755, ERVMER34-1, AC009063.1, NDUFB11, ECI2-DT, OPN1SW, AC104187.1,
AC018926.2, ENSG00000225762, MIR4661, KLK6, SHANK1, MX2, SBF2, SCN8A, LINC01629, SYCP2L, ENSG00000215486, MAP1A, SLC35A2, EGLN2, CISD1, SLCO2B1, RBM33-DT, CHN1, SAPCD2, TMEM126B, SLC4A2, GRIP2, SUOX, GCOM1, EMC1,
ENSG00000233643, FAM178B, EFNA1, EGF, CASP14, HBQ1, ZSCAN26, ANKRD16, MMD, C4BPB, ENSG00000237139, ABCG1, RNF111, TRIP4, ALDOA, PTCD3, AC243585.1, GSTA5, DEMA1, AC021979.2, AL139383.1, UBQLN1, RPL29, ENSG00000228903, TUSC3,
CEP126, TUBGCP4, MIR4519, TAF1D, ITSN2, YY1AP1, RNU7-27P, ENSG00000251670, SNORD70, ENSG00000267174, RNA5SP21, AP000781.1, MAP2K5, HIBCH, ZEB1-AS1, TDO2, ATG9A, FBXL14, GPALPP1, PARD6G, RGL1, CYB5A, TYMP, RNVU1-23, ARPC5,
ASCC2, MRPL49, PDIA6, ENSG00000237074, AC138360.1, AURKAIP1, SBNO1-AS1, NEDD8, ENSG00000275161, GALNT10, SF3B4, DUSP8, AC005540.1, GINS3, HHLA1, MIR7974, MIR9-3HG, ENSG00000233825, ENSG00000250290, LINC02981, ALKBH5, ENSG00000231747, AC135178.4, ENSG00000260285, SLC38A4-AS1,
PTPA, METTL1, USP1, ENSG00000259115, STARD13, ENSG00000253111, IFNLR1, PLAUR, ENSG00000283143, MIR6855, ENSG00000278993, LINC02682, CDR2, BX649601.1, BBS1, MKLN1-AS, MYL6B-AS1, FHIP1A-DT, PPM1H, ZNF551, BRD3OS, MFAP1, PROCR, PHB1, RBCK1,
ENSG00000235497, ALOX12, ENSG00000243680, CDK5RAP1, FSD1L, ENSG00000275201, ENSG00000187534, LINC02593, OBI1, MIR1293, ANKRD42, MARK2, SWT1, RPS5P5, HBG2, PFAS, PRKCZ-DT, PXT1, HEXIM2, BRICD5, CNPY1, TMEM11-DT, PSMG3, AP4B1, SH3PXD2B,
COPG2, AP000697.1, PCGF6, ENSG00000263307, VSIG1, CFAP119, ZBTB41, MIR6070, HAGH, NIPA1, ENSG00000105793, LIG3, ENSG00000230630, ENSG00000261485, CTB-30L5.1, RPS27L, PPP4R4, SELENOP, ZCCHC14, HIF1A, ERBB2, AL078645.1, FLI1, PIERCE2, SLAMF7,
GPR161, NTN1, SNN, ZNF286A, UBN2, ENSG00000259522, OGFRL1, DIABLO, WDR82, TIRAP, CHP1, ATP5F1C, ENSG00000267517, MAP4K3, ENSG00000237978, FYRD1, CCAR2, BX255925.1, ENSG00000276576, AC134312.6, ENSG00000255439, ANKRD35, NUP42, TOMM20, SLC39A13,
AD000671.3, NBR1, RNU4-41P, PLA2G4B, SPRED1, TCEAL4, ZC3H11A, GNAI3, SPDEF, CIMAP1C, PPDPF, SPATA3-AS1, RAN, MYO18A, AL136115.1, ANKRD40CL, ZNF3, NDUFS6, TNK1, STYK1, ENSG00000244036, FUS, ZNF507, MTMR4, ENSG00000224311,
HAUS3, PEX11A, RBPMS, C12orf42, ACTN1, C6orf47, UBE2E2-DT, CKAP4, GIHCG, JADE2, CNOT9, P3H4, HNRNPUL2-BSCL2, NUP37, SREBF1, RN7SL446P, SMNDC1, STRADA, SMUG1, MND1, GOLGA4-AS1, ELFN1-AS1, AC068418.1, ENSG00000238123, HTR1D,
GASK1B-AS1, GPANK1, LINC02193, ENSG00000271576, RNA5SP492, MRPL20-AS1, SOCS3, ENSG00000214853, ZG16B, ENSG00000256464, LPIN2, SLC16A4, IL20RB, TMEM161B, ZNF230-DT, AL034548.1, SPEF2, SPCS2, HS3ST1, PAQR7, TECPR1, GALNT2, ENSG00000267552, ATXN7L3B, ZNF273,
S100A11, VIRMA, GOLT1A, PER3, RYR3-DT, GAP43, NADK, F8, LINC01266, AP003472.2, FAM3A, TMEM59L, ENSA, NFYC, FARSB, EXOG, NIT2, GALK2, ENSG00000238045, PFDN6, COMMD1, VPS26C, CHST12, MIR3190, AC105345.1,
LINC01564, NUDT3, ENSG00000265008, AC074212.1, PARD6G-AS1, AL353651.1, NISCH, ENSG00000267322, OR51B5, HS1BP3-IT1, VPS13A-AS1, ENSG00000235308, AKNAD1, TBXA2R, GSTK1, STAM-DT, CRYZL1, EXOSC4, RANGAP1, LINC00862, MICA, ENSG00000232406, SH3BP2, IPO9-AS1, COA8,
FCMR, SCGB1D2, LOC100506235, ABRAXAS1, OVOL1-AS1, MALSU1, AL669970.2, NORAD, AL138962.1, ENSG00000258881, SPATA12, ELF3, SELENOI, SLC30A5, AC117383.1, UBR3, INHA, AC025580.3, DARS2, FAM133A, PSAP, ENSG00000256943, SUN2, ZNF232-AS1, ENSG00000278998,
AVPR1B, CEACAMP10, H2AZ2-DT, CYP7B1, ENSG00000223866, ANGPTL2, SPANXN4, ITGA2B, EZH2, ITGB2, POLDIP3, RANBP17, CDC42EP3, AVL9, ZBED5, RNASE11, FAM131C, EMP1, ACY1, IMPA2, LOC105375888, PAPLN, BACC1, MCRS1, TNFSF13B,
TP53I3, THNSL1, MIR548X2, BFAR, LOC100419318, EIF4E2, RNU6-295P, LINC02872, PLA2G4D, WIZ, TRIM16, LINC02205, CLASRP, SCAF1, MRPL9, CPB2-AS1, GTF2A1, SPATA3, LRRC73, GPR85, TMEM138, ENSG00000281641, CCSER2, PELATON, OAZ2,
DCLRE1B, SH3GL1, ENSG00000232240, ENSG00000279692, ENSG00000277599, SNORD35B, RAPGEF5, MSH2, SLC4A7, PPCS, TPD52L2, DET1, SLIRP, AC145423.3, ENSG00000273961, ARHGAP33, COPS7A, ENSG00000248503, MIR548H3, ENSG00000253929, CTNNA2, AC108136.1, ENSG00000228043, AXL, PDE2A-AS1,
GAS2L1, SRBD1, CD63, UMAD1, SCD, FBH1, KHDC1, WTAPP1, CDK16, EXD1, LOC101928499, ENSG00000272677, ALPK2, ATP8A1, GLDC, SLC35B2, PRR14, HMGXB4, VWCE, GPR78, SSBP1, CLDN8, RNF130, LINC00908, AC012065.1,
LOC101927572, ENSG00000258999, SDHAF3, WBP2, GMPSP1, FBXO43, BUD23, NPHS1, OR5M12P, UBE2Q2P1, BMX, PNPLA8, CAPRIN1, TRIM56, PLD2, METAP1, AL133396.2, TRAPPC14, MAP2K4P1, PTGFR, TENT5A, CCSER1, AGAP3, ENSG00000253698, PRORP,
ENSG00000279306, SCAPER, KMT5B, DNAAF3, CDYL2, STAG1-DT, SEC23IP, METTL4, JSRP1, TMPRSS11E, GTF2IP9, TYW3, ZFP82, IL7R, TRPM7, RNU5F-1, ATP6V0D1, DAOA, ENSG00000277108, LY96, ENSG00000257818, SETD1A, ENSG00000233143, MIEF2, KCNK15,
AC112907.3, AC008543.5, ROBO1, CHMP1B2P, ZNF304, RRS1-DT, EHD4, RN7SL657P, PDCL3, HDAC5, IL1RN, GCC1, ERBIN, MAPK9-DT, ENSG00000111850, ENSG00000186854, ENSG00000269388, SEC62, LAMA3, SPTLC2, CD79A, MTUS1-DT, NUP155, FHL3, CCDC163,
TEAD2, GMEB2, PKN1, RFX5, AC090527.3, RAPGEF4, CHMP7, RNF183, PHIP, GTSE1, ENSG00000203706, KIAA0232, ENSG00000248235, AC027097.2, ENSG00000280060, MIR6777, TMEM25, MPV17L2, PLSCR4, ENSG00000270673, NCAPD2, TMEM198B, KANK1, ENSG00000269741, ADIPOR2,
LINC02352, EHMT1, CHAF1B, CIDECP1, ENSG00000230731, AKAP7, MANEA, RNVU1-26, TSR3, PDK2, AC126118.1, COX6CP18, ENTPD7, LOC124903629, DENND1A, GCLC, HECTD3, CCDC86, ACE2, ARMH4, KYAT3, GNB1-DT, DUT-AS1, LOC101927434, SYDE1,
AC099541.1, HMGN1, STON1-GTF2A1L, RNF225, LINC01411, PPTC7, MIR135B, AC100791.1, ZNF44, RNU6-369P, LINC00561, Metazoa_SRP, BCLAF3, CASZ1, NEGR1, RNF213-AS1, RBM24, ZNF775, Telomerase-vert, OSBP2, ZNF384, ELOCP24, PNPLA2, GALE, PIP4K2A,
MYCBP2, AC068580.1, RELA, ZDHHC21, BMP4, ENSG00000270761, ACO1, ENSG00000230124, ACOT2, NCAPG2, SFTPA2, AMDHD1, TOR4A, RRP7BP, MCU, GRID1, ACYP2, EIF4A1, APPBP2, TSPAN7, ENSG00000270549, ENSG00000223503, KRTCAP2, ACTN1-DT, FECH,
AC079949.1, TMEM117, SAR1B, TEX2, ENSG00000223396, ACTR3-AS1, PDXP, CPT1B, PHF21B, RPS3, DDX59, CCDC74A, MIR148A, MGRN1, PIGX, ENSG00000260018, TMPRSS7, TRPS1, ZNF251, AKR1B10, DUSP22, LACTB2, ZNF667, DYNLT1, UBE2R2,
ENSG00000278334, AC073050.1, ANKUB1, SGPL1, STK10, ADORA1, TRMT61B, HGSNAT, AC022167.1, TSC1, BRCA2, UBA3, KREMEN1, ZNHIT3, SOAT1, GCH1, LIMS1-AS1, IFRD1, CREBBP, COL25A1-DT, SLC66A1LP, LINC02434, ENSG00000272896, AC010997.3, MRPS18B,
MKKS, RALGPS2, PIGO, SMG7, RTL9, FBRS, ESYT1, PPM1E, LINC00989, PTCD2, SORD, ARMC9, TIAM1-AS1, TIMP3, AC092944.1, RPL7, EGFLAM-AS5, PCLO, ENSG00000259409, HIP1, F3, INTS8, AC008738.5, MRPL4, LAD1,
PDP1, SDR16C5, MTF2, SPART-AS1, DYNLL2-DT, INTS6, SUGP1, LOC124900268, AC105137.2, ENSG00000272192, AC135048.2, ENSG00000234689, MUC4, FAM111A, SH3BP5, AC084018.2, ENSG00000223928, MIR638, AL603840.1, LINC00210, ENSG00000259609, PARL, ENSG00000280344, ADSS2, AP001596.1,
LAMTOR2, ENSG00000245322, ISY1, MPHOSPH6, RPS2P37, PPFIBP1, TLE6, ZNF566-AS1, MEAK7, PPT2, RPS8, LINC00960, TRAF1, RETSAT, ARFGAP3, FANCL, ZNF774, ENSG00000283511, CCNO-DT, ARFGEF1-DT, SEMA3F, C14orf119, NUP93-DT, KIF23-AS1, BAX,
AC006238.1, H1-3, RPL13AP20, ATP6V0E1P1, TRBV30, FAM151B, KTI12, LRATD1, EXOSC8, AL139142.1, KLRG2, CDK6, LZTR1, CAMK1D, UBA6-DT, PTPRE, PCDH9, LOC124905176, PTPN3, PLEKHA7, GOLGA1, ENSG00000278050, NIFK-AS1, PFKFB4, DHRS9,
RPP38, SLC41A2, ENSG00000228175, ABCC5-AS1, SYNE3-AS1, ZNF8-DT, UBE3B, LINC00339, ZNF658, SRP9, HAR1B, ENSG00000228201, ENSG00000268163, XPO7, LINC01962, MROH6, EEF2KMT, MIR194-1, ZUP1, SPAST, WDR83, RASSF8-AS1, SAP30L, ENSG00000280168, AC008115.1,
TRMT6, TP53INP2, ENSG00000239626, EHBP1, RNU6-92P, ENSG00000283554, KCNC4, FUOM, ERLIN2, SEC24B, SPINK13, ENSG00000226419, TOM1L1, LOC101928924, ENSG00000272601, LPAR2, ECHDC1, FAM168B, CD70, AC010486.2, VAT1, CILP2, MAP3K12, HUWE1, RFX5-AS1,
ENSG00000270954, GRID1-AS2, KMT5A, ENSG00000273340, AC020905.1, AQR, AC125613.1, BSDC1, SMC5, ENSG00000223635, ZNF572, SOX11, DECR1, USE1, CEP112, MRNIP-DT, LRRC37A6P, RSAD1, CYSTM1, POLR3A, POC1A, AL583722.2, ANGEL2, UBAP2, INSYN2B,
ZNF100, APPL2, CCDC134, ENSG00000269859, NOP14, TTC9, AL133481.1, IFI27, GPR173, NT5E, RSF1, ENSG00000270868, ENSG00000251196, AC100861.2, CLPTM1L, SMYD5, LYPD2, STRN4, SSR1P2, ZFTA, PEX12, DLX4, SMIM30, TUBG1, MAP3K2-DT,
AC099508.1, ENSG00000267120, AC003965.2, ZNF91, ENSG00000159216, MIR4638, LOC105371062, GH2, AIMP2, PMEPA1, RELT, AL160408.4, AC007218.1, NEU2, L1TD1, LINC01567, ACTR3C, LRRC74B, KCND1, ENSG00000267737, ELF2, DRGX, ERVK3-1, FAM111B, SMG1P1,
EIPR1, AKR7A2, FAM222A-AS1, IL17C, AC005479.1, PAPPA, CENPA, RNU6-532P, ENSG00000262067, TOP2A, PINK1, SEMA4D, C9orf85, ZNF512, NOM1, TFAP2C, TENM1, AL138831.1, THAP12, CSRNP3, GGA2, ENSG00000255182, ATP6V0D2, NPHP1, TNFRSF12A,
LRPAP1, CSDC2, TMEM52B, ABCE1, KATNAL2, STIM2-AS1, SH3TC2-DT, AC022007.1, TM4SF1-AS1, KCMF1, CBX3, CCNJ, AC097532.2, RBM19, PDSS2, ARHGAP29-AS1, LOC124905170, HSBP1L1, SMG6, LOC112267969, GEM, DNPH1, CEP70, DEAF1, SCAMP5,
INO80B-WBP1, ENSG00000258048, ENSG00000261002, PRKRA, NEDD1, SIL1, LOC105372253, ANKRD40, ZNF362, FRG1BP, LAMC1, NAV2, SPATC1L, FLYWCH1, AL391834.2, ENSG00000272562, PLCH2, QKI, UBR5, ENSG00000279689, AL353803.4, MYO1F, CLU, NOC4L, AFF4-DT,
IGFBP4, MXD3, PTPRZ1, TINAG, LDB2, GPX1, GAPDHP74, BRAP, C6orf141, AC011601.1, ENSG00000233081, SIRPB2, DAGLA, ENSG00000272086, AC103925.1, PANO1, AC064836.3, CCNB1IP1, ATP6V1A, GSPT1, PAX5, CYBRD1, ANXA6, FKBP9, KHDRBS1,
AL117335.1, CHRNA9, RPS20, LTA4H, NSUN5P1, AC107081.2, LOC124900476, DMAC2, ENSG00000251999, APBA3, PHC3, NUBP1, STYXL1, OGFOD1, ENSG00000260944, ENSG00000213025, IRAK1BP1, U2SURP, PEX5L, TIMM29, MAP3K7, BAZ1A, SAYSD1, AC245884.1, AP1S3,
KDM4A, POLE3, TTC32, DSTYK, ATF4, ADAMTS10, ENSG00000224758, FKBP11, CNOT6, THOP1, FZD2, PRDM10, ENSG00000258704, SLC1A1, LIMCH1, RMP24, SNRPEP8, GPBP1L1, FAM161A, GRHPR, COL1A1, MIR6801, SPPL2A, SNRPA1-DT, ENSG00000279362,
TUBAP11, IL5, DDX18, ENSG00000231920, ENSG00000278593, ALMS1, RCOR1, AC022784.6, AZIN1, AC068790.2, AEN, AC083880.1, ENSG00000178636, AC026954.3, SORT1, NEK10, SLC9A9, ENSG00000260081, LIN28A, PROX2, LINC00957, MAPK6-DT, NXPE3, ZIC4, ENSG00000263884,
MIR1587, MIR3621, KLHDC9, ZNF609, SAXO1, ARNT, MAP3K4-AS1, PGRMC2, FAM204CP, WDFY2, ZBTB4, AC010223.1, ENSG00000255136, QDPR, WDR33, DPF3, SNRPB2, EPB41L3, CXCL9, INTS1, CAST, ANKRD31, ACLY, IDH3G, LOC105372988,
PHEX-AS1, EPGN, IKZF4, AC005229.4, SNHG5, TBC1D8-AS1, SRP14, KIF13B, CIMIP2C, TMEM187, TESMIN, ADD3-AS1, CELSR2, FDX2, SENP6, CPA4, ZNF8-ERVK3-1, SMCR2, RNF38, ENSG00000267416, CLDN7, TULP3, CYP20A1, COMMD5, AC120498.9,
ENSG00000249519, GPN3, CISD2, SMPDL3B, ELAVL2, MAGI2-AS3, LINC01823, LINC02268, RSL24D1, ZNF860, INHBE, GPAT4, TXNRD3, PRAC2, XPR1, CFAP53, U7, ATP6V0E2, PPIA, HEXB, POLR3D, DEDD2, ENSG00000250910, TTC17, HAUS5-DT,
ENSG00000259784, TCF4, ADRA1D, CAMK1, PPP3CB, ODF2L, BAD, MPP4, POLM, ENSG00000218586, ENSG00000223935, MRPS14, ENSG00000261886, LIX1L, ENSG00000206120, HSD17B8, PPP1R11, MBOAT2, NAT10, TMEM87A, ENSG00000279528, GIN1, SLMAP, NSUN5P2, IBA57,
AC067750.1, CIITA, PXN-AS1, MRPS17, EEF1AKMT1, TIMM50, EDRF1, RASGRP3, PELO, KMT2A, NCAPD3, HGS, IQCB1, AC105177.1, ITGAM, ZNF793, MIR6504, TGFBR3L, C19orf53, BTBD3, OASL, ZNF250, MT-ATP6, ENSG00000235959, KAT2A,
AF111169.2, FRMD5, LCIIAR, KCNC3, AC012213.4, MIP, DUS1L, ENSG00000234663, BRSK2, DUSP10, NDUFA8, ABCA3, AC139493.2, NFKBIB, BAZ1A-AS1, CCDC62, ENSG00000106540, CCDC194, RRP9, ENSG00000184220, ARHGAP26, ENSG00000237923, GRK5, ARHGEF17, RAD1,
CTDSP2, LINC01623, BKGD, RNU6-246P, MIR3195, PPP4R3A, ATAD3C, RNU6-606P, RNU6-519P, TSC22D1, AC008764.6, IFITM1, LOC100130612, PPP2R3A, SHISA4, COL1A2, LINC01460, TFAP4, CYB561D2, TAS1R1, ATF2, AC004584.3, CYTIP, AC139530.1, UBE2FP3,
LINC02068, AP1G1, ENSG00000223741, LIMD1, ENSG00000258691, LINC01139, MPHOSPH9, WDR81, RANBP2, ENSG00000250264, PTPN5, PIK3R2, LINC01990, ENDOD1, KY, TNFSF12, AC009093.4, ARSA, DHCR7, RNASEH1, SPSB3, RSAD2, SRRT, BTNL8, TOX3,
AC104063.1, TIPRL, ENSG00000269646, ENSG00000230201, RXFP4, SNORD45C, C9orf153, NRGN, TAB1, AC005703.1, CYP51A1-AS1, BAG6, SUGT1, EGOT, LINC02747, ENSG00000272721, ADTRP, MFAP2, EIF2S1, ANKDD1A, YES1, MIR22HG, AC114401.1, ALKBH3-AS1, EGR4,
ENSG00000268790, ENSG00000239985, ACAA1, AL450267.1, RFXANK, ZNF850, AC004917.1, XKR6, MAST2, TRPM2, PARD3, TBC1D10A, YPEL4, RNU6-143P, NECTIN3, AC012645.4, LEFTY2, FHIT, SEC22C, PRMT9, BLTP3B-DT, ZDHHC13, LY75, ENSG00000205464, CEBPA-DT,
ZNG1E, SLC2A6, ENSG00000235420, INTS2, AC010266.2, FKBP7, CIP2A, RBMX, AL359551.1, YJU2B, PPARGC1B, RABGGTA, FGF19, AL512288.1, FAM131B, NXT2, AC010719.1, ENSG00000258989, ZMIZ1, DNAJC18, LY6D, CENPL, CITED1, AC080013.5, PER2,
JADE1, QRSL1, UBLCP1, SEPTIN2, RRP36, ENSG00000256514, ZNF527, EYS, MGAT3, ENSG00000226445, TAOK2, ADAMTS7P4, DSEL, AL132655.3, ELP1, TSPAN4, TRIM38, HESX1, LAS1L, WWP2, DNAH14, WDR53, STK24, ABHD3, ATP6AP1,
GPRASP3, ABCC10, AL157904.1, CHRNA1, CLYBL, TANGO2, BLTP3B, TRIDDENT, AL161772.1, ENSG00000249249, ENSG00000259342, CEP78, GBX2, ENSG00000214826, ENSG00000267852, NRP1, PRDM16-DT, ENSG00000229559, RIMKLA, EP400P1, MED20, ARL6, WWOX, DDC-AS1, ENSG00000265815,
MIR1258, IFI27L1, FMR1, NACAD, SLC30A3, PANK4, ENSG00000253603, P3H1, HDAC11-AS1, ENSG00000258689, LDB1, TBCD, SPECC1, VWA5B1, C6orf136, RPL37P14, AC008406.3, AC099524.1, C19orf38, TBCEL, AC005306.1, CKMT2-AS1, H2BC13, ENSG00000270252, MIR93,
RNF14, ZNF770, GDF11, CDKN2AIP, SIPA1L1-AS1, PPP1R42, RUFY3, ZNF546, UBXN1, DPH7, ZNF28, C1orf94, SLC7A15P, NOG, RNU6-1, LOC730668, DPEP2NB, EIF2B2, ENSG00000279093, ADCK5, AL021578.1, PPP2R1A, RNA5SP392, SLC66A3, USP6NL,
ENSG00000237517, ENSG00000278999, ENSG00000214533, ENSG00000271853, LOC102546299, SLC25A20, TMEM216, ODAPH, ARRDC3, ERF, METTL2A, UPP2, GLIS1, LRP2BP, APOE, AGO3, PIK3CB, POMZP3, PTPRU, SNAP47, ALDH9A1, MRPL45, TMOD2, RGPD8, DOCK8,
AP3B1, P3H2-AS1, FZD3, CPVL, PHTF1, ENSG00000236318, RPL39L, ENSG00000234509, CPED1, CNIH3, ENSG00000186448, MAPKAPK5, ZNF417, FBXW9, TRABD2B, EIF2B3, FAM86HP, AP000350.5, TTBK1, AC025766.1, AC009163.6, R3HDM2, ARHGEF17-AS1, C3, CHD8,
BORCS8, MIR150, GTPBP8, TARS3, ARHGEF3, SCN3B, ENSG00000220412, ENSG00000259579, ABCF2, C10orf95-AS1, ENSG00000273674, KCNK2, VPS36, AC009120.2, LAMTOR5, NBPF19, CNIH1, TMEM65, EPHB2, ANXA4, AC010547.2, SNORD114-11, CD59, ENSG00000267484, SUGCT,
SEPTIN10, RBM8A, HSD17B12, UBE3A, B4GALT3, TSPAN17, LIX1L-AS1, LINC01354, C5orf22, RABGAP1L, CASP8AP2, DIO1, ENSG00000253721, RTL8A, ATP11B, LRRCC1, LINC01303, ENSG00000255159, FMNL3, CLPP, DDX50, NAPSA, ELOVL5, ENSG00000269514, SFT2D1,
LOC124900520, C19orf12, CCDC170, AC004803.1, ENSG00000248578, BRWD3, MOB3B, ZNF805, ENSG00000255641, TSC2, ZNF22-AS1, ENSG00000253917, LYPD5, TBX1, PM20D2, SLC29A1, SCN9A, PDLIM4, ERCC2, ZNF85, VTI1B, GNG2, LOC105369187, FRG1HP, CSTF2T,
ENSG00000252804, ENSG00000243243, CCDC125, TOR1AIP2, ENSG00000269961, GMDS-DT, PDE9A, PIP4K2B, MT-TE, NAA50, NFKBIA, PDAP1, SYTL4, AC117394.2, SPTBN5, ENSG00000272741, TIPIN, RALGDS, ENSG00000267280, ENSG00000226864, TUBGCP3, MSRB3, FLJ30679, DPCD, LHX6,
AC006076.1, CIBAR1, AC245884.8, CIB4, Z99289.3, XNDC1N, SLX4, MAP4K1, ENSG00000260572, BTN2A1, ENSG00000221990, ENSG00000279029, BAALC, PIPOX, LHX9, NOLC1, NFIL3, DUSP19, KCTD9, ENSG00000152926, RNU5A-8P, XDH, PRKCI, SCO2, MBLAC1,
ENSG00000279174, HMGB3P22, LINC02104, MTATP6P9, EIF2B4, SHARPIN, CREB3L4, BUD13-DT, ENSG00000255427, NQO1, 7SK, MIR100HG, RASAL1, CDC42BPG, ZNF385A, AC109460.4, PBX1, ENSG00000244560, LCE3E, CASP10, MIR326, AC005324.5, LRFN5, LINC02669, RETREG3,
MAP3K5-AS1, GPR156, ENSG00000271581, CSTB, MTND4P6, ENSG00000198106, ENSG00000256637, CERS2, LINC01730, ENSG00000214439, ENSG00000228432, PSMD14-DT, ACTN2, GAN, LOC124906377, GKAP1, MINDY1, RGS9, MIR648, ARFGEF1, NDC1, MIR548Z, SLC43A2, RNU7-124P, ENSG00000244153,
COPA, ENSG00000230091, PTCD1, MIR6797, MFSD12, MORN3, ENSG00000273155, AP003068.1, NPEPPSP1, AC004895.1, ENSG00000283234, ENSG00000276609, ARCN1, FAM66B, RN7SKP190, SAP30L-AS1, ENSG00000266304, C1QBP, DOCK5, NEK11, CTDNEP1, ENSG00000279992, ENSG00000249572, KANK2, RN7SL299P,
LINC02482, RNU6-579P, AC017002.1, WSCD1, DLD, KIAA0319, ARFGAP2, ENSG00000139323, LOC100128770, ENSG00000235081, DAP, HES1, ANKRD65, RN7SKP110, KLRC4, JMJD7-PLA2G4B, AL121906.1, TSPAN13, KCTD3, DUSP4, SZT2, AC127522.1, GALNT14, LINC01359, MIR4669,
ZNF451, PDIA4, IL15, EIF1AY, PPP1CA, AC091271.1, RPL18AP3, GPHA2, APBB1, ARHGEF28, WDR20, CDC42, GPRC5D-AS1, H2AZ2, PIGZ, HDAC8, NMD3, Z99943.1, CENPH, SAMD4B, ZNF410, ENSG00000188707, TNFRSF21, CAPN3, SMG1P5,
SKIC2, ARHGAP32, ZMAT1, NEUROG1, PIERCE1, SELENON, ST6GALNAC6-1, ASAP3, FAM220A, COQ4, MAPK1IP1L, RNU5F-7P, HCG9, NARF, LOXL2, AC090206.1, RAB34, ZNF277, RPTOR, RASGRP4, NBAS, PADI4, TBC1D32, SWI5, SLC15A3,
FAF1, FGFBP2, KATNAL1, C12orf76, PNP, TXNDC12, MIR6512, SUGT1P4-STRA6LP-CCDC180, AL358473.1, ADGRA3, TCEAL3, UCK1, KLHL36, FOXRED2, AREL1, CSTA, TLE3, AC127521.1, TLR6, ENSG00000279490, PAF1, DDIT4, FAM222B, CCDC8, LINC01844,
HM13-IT1, TTC14-DT, TRIM32, SHF, AC020922.4, S1PR3, TMEM165, RNU6-450P, ANKRD49, CCZ1P1, NANOS1, OR8X1P, AC008622.2, EFCAB11, PDLIM7, RHOBTB1, UBE2D2, AC022113.1, SOX14, ENSG00000263873, ACOXL, DHX57, TRAPPC2, ENO2, EEIG2,
FBXW5, PPP6R2, CCNF, LRRC71, DDX11L17, AC023347.1, FGF9, POMT1, OCEL1, AK2, MIRLET7D, AQP7, LYPD6B, TREX1, MIR3925, PSMA5, EPHA2, DIRAS2, AL137071.1, YPEL1, TMED5, ORC1, SCHIP1, SNORA62, MAPK3,
GPRIN1, KCNJ2, ENSG00000266824, ENSG00000260874, KLHL8, LMNB1-DT, ENSG00000254638, LCOR, PCCA, CCNT2, ZNF778, KLHL12, BAIAP2-DT, THOC1, APPL1, RBM20, ENSG00000274551, ENSG00000204685, POLR2F, ENSG00000255400, ENSG00000225302, ENSG00000280778, MAPKAP1, EIF1, PAPPA2,
UBE3D, ENSG00000255730, R3HCC1L, ENSG00000227702, GIRGL, CCDC61, GDPD4, ZNF529, TBX20, MRPL3, AC099066.1, FAM135A-AS1, EREG, MIF, LTBR, GID8, TSHR, FAM131B-AS2, PGAM1P5, KPTN, H2AC11, AHDC1, ULK4, SNORA72, AC005912.2,
AHR, GMNC, RNU6-1151P, ENSG00000266950, PPP1R12A, MIR4479, HM13-AS1, LOC105376944, ATP13A1, AURKB, CTDSPL2, AC078880.4, NR2E3, ENSG00000258130, DPH6, MRPL36, CNPY3, SEPTIN7P2, AZIN2, TRAV26-1, TBC1D9B, TMEM72-AS1, ZMYM4, AC012317.1, PNLDC1,
CCNY, ZFP62, LINC02608, MSLN, PRIM2, COG8, SRP72, RAB23, MXRA8, PLCL1, ELP2, CHCHD2, KALRN, ENSG00000213076, SORCS2, AC004232.1, ENSG00000280303, AL033381.2, ENSG00000231653, BAG5, ZNF414, GCC2-AS1, TMEM192, SCMH1, RNU2-37P,
H3C13, AP001160.3, B3GALT6, L2HGDH, TBC1D9, HLA-C, SSUH2, AL161938.1, MET, DHODH, GNB1L, FKRP, APH1A, ENSG00000275956, MYL3, LINC01555, PSMG4, SURF1, MYD88, QPRT, ACRBP, TMEM147-AS1, CCDC102B, LOC105372480, SHPRH,
LTC4S, TUBGCP5, PDE11A, CCDC25, DMKN, GPR68, HIGD2A, SNX21, DOP1B, RPS10, LRBA, TFEC, ZNF350, SMAD3, ENSG00000225642, PAPOLG, CASTOR1, LINC01291, TNFRSF18, ALKBH3, RNU7-105P, LOC124906892, RAB10, RAVER1, RBM27-POU4F3,
F2RL2, NEMP2-DT, RER1, MRPL22, TFB2M, TNFAIP8, PPP1R13L, CNTD1, SHLD3, TCEANC, GALNT6, AL355297.2, MTCYBP31, LINC01513, MIR5702, COX5A, PPFIA2, WASHC5-AS1, STRIP1, MYEOV, FLNC-AS1, DDX20, HLCS-AS1, IMMP1L, CCHCR1,
RAB8B, RGS22, ZFAND1, DCUN1D4, SIM2, RNF20, ACER2, RNU12, SNORD105, NKIRAS1, TUBAL3, AC104461.1, FAM120AOS, AL139280.1, ENSG00000238344, MRPS31, VAMP7, CDHR4, AKAP2, MTAP, ENSG00000280050, TECPR2, EXOC7, ENSG00000248587, TNFSF10,
AL645924.1, MAMDC2-AS1, BCAP31, ENSG00000225193, ENSG00000265298, KIFC2, GPR199P, ENSG00000256262, SLC8B1, DCP1B, FOXH1, SNORD1C, RPP25L, RTN4, TMEM123-DT, ENSG00000215790, RASA2, MDFI, CORO1B, ORC2, AC137630.3, PPT1, PROSER1, AC012313.9, LSR,
LINC01943, RSU1, EXTL3-AS1, RPL18AP14, RNF25, CLN3, MIEF1, TNFRSF10C, EPSTI1, LGALS3BP, SRP54, SNHG31, HMBOX1, ANXA3, ZNF567, MICAL3, SLCO3A1, PDIA2, SRSF1, ST3GAL1, CMC1, IMPA1, NRBF2, COL7A1, GNPDA2,
MORF4L2, ZNF441, RXFP1, ST6GALNAC3, AMACR, ZBBX, ISCA1, COMMD9, PAX2, AC092265.1, ENY2, SPIN2B, WDR35, DVL3, NR2C2, B4GALT1, MSH6, LINC01806, ZNF713, PCSK1N, RBM15B, DAP3, ENSG00000257847, ENSG00000246898, ABHD2,
SFTPA1, PJVK, LRRC3-DT, ENSG00000238042, PALM3, ABCC11, ZNF668, TRAK2, AC105105.3, GLI3, RPS15, ZC3H4, AL356489.1, ATL1, NT5DC1, MRGBP, TMEM160, TAF15, CCDC97, TRA2B, ENSG00000273433, SLC25A23, SLC25A10, GLRB, ENSG00000279491,
RPL35, FRY, SSC4D, ATR, SLC9B1, RNU1-103P, RGS10, ENSG00000258924, CNOT12, MICOS13, PTP4A2, GCA, EFCAB5, GAPDH, SVIP, ENSG00000232098, TMEM126A, LINC00933, NUDT1, NCOA7, ARHGAP35, ENSG00000232739, ESM1, NDUFA6-DT, FBXL13,
ABHD17A, JMY, AL138966.2, CRIPT, ENSG00000227775, MYO15A, ZNF839, CCDC38, FLVCR2, DEPDC4, GHRHR, CAND2, MAGT1, ENSG00000177337, ZNF606-AS1, SHMT1, VIRMA-DT, LAMB4, MSGN1, DONSON, S100A2, CTPS1, SLC15A4, AC018557.1, VCP,
UFM1, ANKS1B, NAA10, ENSG00000258529, GCLM, SMPD3, ENSG00000254553, EGLN3, SRRD, LINC02541, PRKAR2A-AS1, MIR6081, PPP1R35-AS1, POP5, CAMTA1, RPS29P23, C2-AS1, COPB2-DT, DNAH1, GAS5, MSH5, AC111198.1, AC026803.1, ENSG00000255073, ENSG00000251526,
NFE2L2, L3MBTL4, ALDOC, ENSG00000281010, ENSG00000278997, CER1, ENSG00000267047, CHD1, VARS2, WASF2, STK33, PRIMA1, SV2A, TAF4B, FNIP2, CERS5, ENSG00000269038, SNRPF-DT, MRM3, SNW1, CARS1, ACOT9, EIF4E1B, GM2A, NUCB2,
NALF1, BMP8A, ATAD1, KCND3, TMEM144, CTSF, TRD-AS1, NAA15, CALN1, POU2F3, SEPSECS, AL356019.2, TMEM156, MSLNL, SAXO2, THUMPD3, ENSG00000258636, DUSP6, OXCT1, ATP6V0CP3, AC009126.1, XYLT1, CUL5, AC233992.1, SART1,
ZNF730, ENSG00000276362, ENSG00000272438, MIR27A, ZBTB8A, PBK, ENSG00000267265, ARMCX2, UGCG, BCO2, ZNF559-ZNF177, AC009511.2, NGF, MTX1, CTBP1-DT, ENSG00000233542, ENSG00000224988, MIR3936, AC105219.2, TEX22, LOC105369911, RXRB, ENSG00000260352, LY6H, ABLIM2,
FAM114A1, ZNF77, GLYATL2, RPL7L1, HECA, PPP1R15B, PRKG2, ENSG00000270876, B4GAT1-DT, ZNF177, ENSG00000273432, ENSG00000251445, NADSYN1, ENSG00000230521, CACNG7, PWWP3A, ENSG00000254536, IDH3B, AHCY, ENSG00000248121, MIR3928, ANKRD10, TOMM70, PPP1R3B, LAMTOR3,
APOD, HERC5, LINC01013, MAN1A1, DIAPH2-AS1, SUCLG2-DT, AC134682.1, XYLT2, BCL11A, PCBD1, SRC, RPL32P3, CISD3, TUFM, ENSG00000225850, MIR4512, SPTB, JAK3, ATF7IP, UBTF, UAP1L1, EOLA2-DT, AL020994.1, KIF7, STK32B,
RN7SKP116, ENSG00000280417, AC019254.1, FAM88B, ZNF641, MCRIP2, PIK3C2A, ANO7, LOC101928188, PARP14, LOC105274304, AC073655.2, AC026458.2, UNK, PCDH1, CHFR, STRBP, ENSG00000266904, ERAP2, DCK, ZNF397, ENSG00000279437, LINC00261, AL008718.2, LINC02684,
ENSG00000280530, STK11IP, ZNF789, PSMD6, ENSG00000268858, CCNA1, LYPLA2, ENSG00000241990, ENSG00000265316, GRAMD4, ENSG00000279605, LINC02958, OAF, FOXO3, PSMD2, C6orf132, HDDC3, AC007249.1, RND2, ENSG00000200084, MT-TP, TRAF2, LPCAT3, SYBU, PIH1D2,
ENSG00000225169, ENSG00000257489, CT69, BICDL2, IPPK, XBP1, KDM4C, GLCCI1, CTTNBP2, ZFP69, GGT1, LOC102724446, CDH22, TUBB4A, ENSG00000223791, GPN2, LCMT1, MAF, RNU6-927P, FBXO30, ENSG00000267662, RECQL4, ELF1, RP9, LOC105369885,
RPL17P36, MFSD2B, RUFY2, VSIR, ENSG00000246334, OR6M2P, TOX4, CPSF4L, GCSH, ZNF341-AS1, CEP152, LOC101927702, JADE3, RDH5, ENSG00000267952, ZNF79, ANLN, RNF168, TTYH1, TPRN, GOLM1, LINC00881, CMBL, ARHGEF10, KATNBL1P5,
SAMSN1, BBS12, ALOX15, MIRLET7IHG, ZNF112, UPF3A, F11R, CCDC12, AL353740.1, AL133410.1, AC007405.2, AC005592.1, AC079336.1, SLC22A14, ENSG00000279069, SURF4, TMEM256, AC103591.3, IFI44L, AKAP5, GDF1, RN7SKP114, ENSG00000267140, ENSG00000243300, SMOX,
DNM1L, LINC00940, ZDHHC6, MIR3681HG, DNAJC12, LINC01944, CCDC159, ABCA15P, KCNN3, TWF2, CDC42SE1, EGLN1, NDUFC1, DENND6B, IL36RN, MAPKAPK2, MXI1, FBN2, MGA, MIR425, DCAF17, ENSG00000276958, ENSG00000273269, PRPF38A, RNU6-316P,
ENSG00000279993, AC103740.2, AUNIP, ZDHHC15, GATA3-AS1, DAND5, UNC13B, AC009065.7, PLEKHA3, ENSG00000279806, SLC39A6, PSMC2, UFD1, AC025187.1, ENSG00000254853, ENSG00000269107, AC092468.1, GTF2IRD1P1, BPHL, SNURF, CIMAP1B, ENSG00000248840, LOC101928389, SDHAF2, CABYR,
HSPA12A-AS1, PALS1, LOC105373845, ABTB2, PLPPR5, TCF7, LRRC4C, FNBP1, MAST1, BBS7, CUL2, AC087620.1, PIK3AP1, RUSF1, IDE, ADCYAP1, AC018766.1, HS3ST3A1, C19orf73, ADCY3, LOC100422399, DSC2, KPNA3, FCHO1, AC008522.1,
WIPF3, LRRC8C-DT, ENSG00000196096, ZHX1-C8orf76, ENSG00000269145, ATXN1, MINDY4, NDUFB5, RABL2B, MIR580, AC006547.2, MFSD8, CLMN, ERP27, RICTOR, STX6, SNHG10, SNX32, SP100, LOC124901861, RIDA, AL450468.2, ENSG00000115239, AL162497.1, PLA2G3,
KRABD4, ENSG00000279469, CYB561A3, RNF6, ENSG00000256566, SLBP, MARCHF5, NUDT16L1, PYROXD1, SLC19A1, AC007686.3, LOC124902923, YPEL5, MIR3922, SYNGR2, AP005264.1, ATP6V1D, PPP1R3D, SBF2-AS1, ZNF652, LOC101929609, PLEKHM1P1, SDR39U1, hsa-mir-423, AL132857.1,
DNTTIP1, WASHC5, ASH2L, LRRC27, CLHC1, ENSG00000280187, RN7SKP265, CERCAM, ID2-AS1, POGK, SNX27, LINC02777, RPL8, PTGES, ENSG00000242162, MIR4478, MIR7155, TCF7L2, EIF4G1, ENSG00000280104, ARPP21, MYH7B, THBS4, ITFG1, USP27X,
NAXD-AS1, TARID, LIN37, EPRS1, GATB, TIGD7, SEC13, CCNYL1, C8orf34-AS1, SNORD24, STON2, LINC02324, CCR10, AC108868.2, PEDS1-UBE2V1, VPS52, NAP1L3, LINC00639, TPH2, ENSG00000234569, ENSG00000248334, COPS7B, PXYLP1, COG3, HSF5
